Therapeutic Target Database, literature-reported target

Drugs by highest clinical status
Investigative: xenin (agonist); JMV458 (agonist)

Function: Receptor for the tridecapeptide neurotensin. It is associated with G proteins that activate a phosphatidylinositol-calcium second messenger system.
Synonyms: NTR2; NT-R-2; Levocabastine-sensitive neurotensin receptor
Gene: NTSR2
Target: Neurotensin receptor type 2 (NTSR2)
